GO term: rhabdomere membrane biogenesis
Species: Drosophila melanogaster
Database: Gene Ontology annotations
Description: A process that results in the biosynthesis of constituent macromolecules, assembly, and arrangement of constituent parts of a rhabdomere membrane.
Identifier: GO:0045313
Parent terms: is a membrane biogenesis; part of rhabdomere development
Aspect: biological process
Evidence codes: IMP mutant phenotype

Genes annotated directly (9):
- GAA1 (Glycosylphosphatidylinositol anchor attachment 1): involved in, IMP PMID:23250212
- Amph (Amphiphysin): involved in, IMP PMID:11748137
- Sec6 (Secretory 6): involved in, IMP PMID:15897260
- PIG-C (Phosphatidylinositol glycan anchor biosynthesis class C): involved in, IMP PMID:23250212
- PIG-S (Phosphatidylinositol glycan anchor biosynthesis class S): involved in, IMP PMID:23250212
- Slik (Sterile20-like kinase): involved in, IMP PMID:31371377
- Synd (Syndapin): involved in, IMP PMID:31371377
- Moe (Moesin): involved in, IMP PMID:14724125; IMP PMID:31371377
- PIG-V (Phosphatidylinositol glycan anchor biosynthesis class V): involved in, IMP PMID:23250212
